# Rab geranylgeranyltransferase activity

Organism: Xenopus tropicalis
Source: Gene Ontology annotations
Aspect: molecular function
Evidence codes: IBA biological aspect of ancestor; IEA electronic annotation

Catalysis of the reaction: 2 geranylgeranyl diphosphate + protein-cysteine = 2 S-geranylgeranyl-protein + 2 diphosphate. This reaction is the formation of two thioether linkages between the C-1 atom of the geranylgeranyl groups and two cysteine residues within the terminal sequence motifs XXCC, XCXC or CCXX. Known substrates include Ras-related GTPases of a single family and the Rab family.

Genes annotated directly (3):
- ptar1 (protein prenyltransferase alpha subunit repeat containing 1): contributes to, IBA
- rabggta (Rab geranylgeranyltransferase subunit alpha): enables, IEA | contributes to, IBA
- rabggtb (Rab geranylgeranyltransferase subunit beta): enables, IEA

Identifier: GO:0004663
Synonyms: geranylgeranyl-diphosphate,geranylgeranyl-diphosphate:protein-cysteine geranyltransferase activity; GGTase-II activity; GGTaseII activity; protein geranylgeranyltransferase type II activity; Rab-protein geranylgeranyltransferase activity; RabGGTase activity
Parent terms: is a protein geranylgeranyltransferase activity
